HuGE Navigator Gene-Phenotype Associations
Organism: Homo sapiens
Source: Harmonizome
Gene-phenotype associations extracted from published GWAS by automated text-mining

Fish Diseases: LTA4H
Anterior Wall Myocardial Infarction: CXADR
Hyperlipoproteinemia Type III: APOA5, APOC3, APOE, LIPC, LPL
Bone Conduction: GJB2, NR4A2, SLC26A4
Brain Concussion: APOE, MAPT, NEFH
Coxsackievirus Infections: CXADR, TLR3
Thoracic Injuries: CD14
Fibrous Dysplasia, Polyostotic: GNAS
Urticaria Pigmentosa: HLA-B
  OMIM mapping confirmed by DO. [LS]. (Human Disease Ontology, DOID_12309)
Neoplasm Circulating Cells: NOS3
Persistent Fetal Circulation Syndrome: ABO, ACE, BMPR2
  OMIM mapping confirmed by DO. [SN]. (Human Disease Ontology, DOID_13042)
Sensory Thresholds: APOE, BDNF, FAAH, OR2J3, PINK1, SOD1
Nevus, Spindle Cell: KIT, PDGFRA
Thyroid Dysgenesis: FOXE1, ISL1, PAX8, TAFAZZIN, TPO
Schizophrenia, Catatonic: MLC1
Rhabdoid Tumor: SMARCB1
  Rhabdoid tumor (RT) is an aggressive pediatric soft tissue sarcoma that arises in the kidney, the liver, the peripheral nerves and all miscellaneous soft-parts throughout the body. RT involving the central nervous system (CNS) is called atypical teratoid rhabdoid tumor (ATRT; see this term). (Orphanet Rare Disease Ontology, Orphanet_69077)
Epidermolysis Bullosa Acquisita: HLA-DRB1
Data Display: CBS, MTHFR, MTR, MTRR
Sexually Transmitted Diseases, Viral: CLEC4M, HLA-A
Ovarian Cysts: CYP1B1, IL6, PGR
  the appearance of fluid-filled sacs within the ovary (Mammalian Phenotype Ontology, MP_0002016)
Hip Dislocation: COL1A1
  Displacement of the femur from its normal location in the hip joint. (Human Phenotype Ontology, HP_0002827)
Erythroblastosis, Fetal: FCGR2A, RHD
Alcoholic Neuropathy: ALDH2, MTHFR
Metal Metabolism, Inborn Errors: HFE
Glomus Jugulare Tumor: SDHB, SDHC, SDHD
Adenovirus Infections, Human: CXADR, HLA-A, HLA-B, IL10, IL10RA, ITGB5
Anemia, Pernicious: PTPN22
  OMIM mapping confirmed by DO. [SN]. (Human Disease Ontology, DOID_13381)
Hyperventilation: APOE
  Hyperventilation refers to an increased pulmonary ventilation rate that is faster than necessary for the exchange of gases. Hyperventilation can result from increased frequency of breathing, an increased tidal volume, or both, and leads to an excess intake of oxygen and the blowing off of carbon dioxide. (Human Phenotype Ontology, HP_0002883)
Amyloid Neuropathies: APCS, TTR
Lipodystrophy, Familial Partial: CIDEC, LMNA, PPARG
